GO term: chaperone-mediated protein complex assembly
Species: Caenorhabditis elegans
Database: Gene Ontology annotations
Description: The aggregation, arrangement and bonding together of a set of components to form a protein complex, mediated by chaperone molecules that do not form part of the finished complex.
Identifier: GO:0051131
Synonyms: cellular chaperone-mediated protein complex assembly; protein complex assembly, multichaperone pathway
Parent terms: is a protein-containing complex assembly
Aspect: biological process
Evidence codes: IBA biological aspect of ancestor; IEA electronic annotation

Genes annotated directly (4):
- daf-41 (Co-chaperone protein daf-41): involved in, IBA
- F53A3.7 (DNL-type domain-containing protein): involved in, IBA
- lonp-1 (Lon protease homolog, mitochondrial): involved in, IEA
- Y53F4B.14 (Protein PET100 homolog, mitochondrial;TPX2 domain-containing protein): involved in, IBA
